Organism: Macaca mulatta
Source: Gene Ontology annotations
Aspect: biological process
Evidence codes: IEA electronic annotation

Genes annotated directly (2):
- SOX10 (SRY-box transcription factor 10): involved in, IEA
- SOX8 (SRY-box transcription factor 8): involved in, IEA

Further genes annotated to more specific terms (19):
MDK LRP2 ZNF365 TENM4 IL1B TNFRSF1B BIN1 HES1 PTN PRKCH EGR2 IL6 TNF SERPINE2 NOTCH1 TGFB1 QKI PRKCI PLAG1

GO term: positive regulation of gliogenesis
Any process that activates or increases the frequency, rate or extent of gliogenesis, the formation of mature glia.
Identifier: GO:0014015
Synonyms: up regulation of gliogenesis; up-regulation of gliogenesis; upregulation of gliogenesis
Parent terms: is a regulation of gliogenesis; is a positive regulation of neurogenesis
Regulates: positively regulates gliogenesis
Child terms with annotated genes: positive regulation of glial cell differentiation (12); positive regulation of glial cell proliferation (6); positive regulation of oligodendrocyte progenitor proliferation (1)
